Therapeutic Target Database, clinical trial target

Drugs by highest clinical status
Phase 2/3: Zilovertamab vedotin
Phase 2: Cirmtuzumab (antagonist); VLS-101; Zilovertamab
Phase 1/2: NBE-002
Phase 1: ROR1R-CAR-T Cell (car-t-cell-therapy); ROR1 CAR-specific Autologous T-Lymphocytes (car-t-cell-therapy)

Function: Receptor for ligand WNT5A which activate downstream NFkB signaling pathway and may result in the inhibition of WNT3A-mediated signaling. In inner ear, crucial for spiral ganglion neurons to innervate auditory hair cells. Has very low kinase activity in vitro and is unlikely to function as a tyrosine kinase in vivo.
Class: Kinase
Synonyms: receptor tyrosine kinase-like orphan receptor 1; receptor tyrosine kinase like orphan receptor 1; neurotrophic tyrosine kinase, receptor-related 1; dJ537F10.1; Tyrosine-protein kinase transmembrane receptor ROR1; NTRKR1; Inactive tyrosine-protein kinase transmembrane receptor ROR1
Gene: ROR1
Target: Neurotrophic tyrosine kinase ROR1 (ROR1)
